Transcription factor: DEAF1 (DEAF1 transcription factor)
Species: Homo sapiens
Database: ChEA3 tissue library, circulatory
Content: genes co-expressed with the factor in samples of this tissue

Co-expressed genes (300):
RGL2, PRKAR1B, ZNF282, PACS2, TAOK2, TRAF7, SIPA1, ZNF74, TSC2, MTA1, MAP3K11, ZNF581, TBC1D22A, TAMALIN, ZNF358, NOA1, TLE2, THEM6, PLCG1, ARVCF, AP2A2, FRAT1, NUDT14, MAPK12, INPP5K,
HSF1, FBXL19, EEF2, MPST, VPS51, DNM2, BCR, DGKZ, ZFYVE19, PRRG2, MVB12A, FAM43A, EPHB4, COL18A1, ZNF205, HTRA2, CYTH2, CPSF1, PLD2, PNPLA6, TRIM47, AKAP8L, PWWP2B, SLC45A3, LYL1,
BCAR1, ZNF524, CRIP2, FAAP100, FBLIM1, WSCD1, ADAM15, ZNF768, ZNF496, UBTD1, RASIP1, FCGRT, GNAI2, SSBP4, MAP3K3, BBC3, HOXD3, WDR24, APH1A, TLE1, SLC12A9, LEMD2, NINL, REPIN1, SHC2,
CARD10, TECPR1, NOP53, CACFD1, ATXN7L3, ABHD17A, AGAP3, HIP1R, HDAC7, TCEA2, HOXA6, WRNIP1, CDC42EP5, SHROOM2, NISCH, CORO1B, FLII, PARVB, DAB2IP, GRAMD1A, OPRL1, PATZ1, RNF40, RALGDS, DYRK1B,
ETNK2, EML3, KANK3, TOP3B, EPHB2, CDH24, BTBD2, DDAH2, RBM15B, ZNF76, ARAP3, PPP1R26, TMEM25, NXN, INKA1, C1QTNF5, ZNF775, EIF3F, ZNF512B, TMEM44, SH3TC1, GPR162, KIF26A, RNPEPL1, BAG6,
ZSCAN16, STK25, TBC1D9B, TIE1, TDRD10, CDIP1, MVB12B, XAB2, EGLN2, QARS, DAPK3, UNC45A, GBGT1, RNF31, BTBD6, MDFI, PTOV1, HOXA11, DIPK1B, TSPAN9, VILL, MMRN2, FGD5, DNAJC4, TM7SF2,
ARMC5, ADCY4, FSCN1, INTS5, CRYL1, CCNJL, PKN1, RPL13A, PPP1R37, XRCC1, ZFYVE1, FAM89B, SLC41A3, PROCR, EDC4, MXD4, MYL6B, RABEP2, GIT1, PPM1F, NECTIN2, HOMER3, AC009336.19, RPL18A, CCDC85B,
TCF3, ACVRL1, ESAM, HS1BP3, TST, LDB1, TRAPPC9, TBKBP1, PTTG1IP, FRAT2, JUP, GRK2, CDC34, SLC25A29, ZNF48, EFNA4, TMEM102, CACNB3, FNDC11, EDEM2, GTF2F1, DOCK6, BAHD1, RAB11FIP3, MKNK2,
PPP4C, IP6K1, EGFL7, RACK1, MAP4K2, IRF2BP1, C1orf226, MAP2K2, RGS12, SGSM3, RFXANK, PEX10, RPL7A, SLC25A6, YJU2B, POLL, SEMA6C, THSD1, PLEKHG5, PLEKHG4, NPEPL1, SMARCA4, CLEC14A, LRSAM1, ZSCAN2,
EBF4, VPS11, CCM2L, ABCA3, BRF1, B3GNT8, ESS2, RXRB, RHPN1, ARRDC1, ZMYM3, SPSB3, PIAS4, RAPGEF1, CDK9, ZFTA, WDR6, RPL18, TSPAN15, ICAM2, HACL2, FHOD1, MUS81, GALE, DMTN,
CDH5, NAXE, DELE1, CHKB, PURG, SEMA6B, FAM171A2, FBXO10, ZBTB17, ADCK2, CARM1, ZFTRAF1, ROBO3, PPOX, HOXB7, PPP6R2, MCRIP1, ARL2, CTDSP1, VPS72, ZNF428, CUEDC2, NFKBIL1, DCHS1, RPS8,
ARRB1, KEAP1, SCARF1, LATS2, WBP1, HOXD4, TPGS1, GDPD5, SEMA3F, NYNRIN, EHMT2, NOS3, SCRN2, SLC35E4, JAG2, RPL29, MARCKSL1, SIN3B, BORCS6, DDB2, HOXB4, BOK, STK11, CLCN7, EVA1B
